Organism: Homo sapiens
Source: ChEA3 tissue library, brain
Content: genes co-expressed with the factor in samples of this tissue

Co-expressed genes (300):
ATP1A2, DTNA, IGIP, CPE, SORL1, TNR, PPP1R16B, KLF9, GAS7, COBL, AQP4, SLC6A1, MTURN, KCNA2, JADE2, KCNJ10, MAP3K5, PDE4DIP, PDZD2, PSD3, PRNP, ARFGEF3, GABBR1, FGF1, SORBS1,
HPCAL4, ITPR1, OGFRL1, THRA, SYT11, KIAA0513, PI4KA, SIRPA, MPRIP, DNM3, PSD2, TMT1A, ADAM22, NEBL, ATP2B2, CNTN1, SPTBN1, MBNL2, DOCK9, HLF, NFIX, NR3C2, GRAMD1B, PRUNE2, PPP3R1,
MAP1A, BSN, FAM107A, PPP2R2C, RAPGEF5, GABRG1, DLGAP1, DNAJC6, UNC13A, SPTAN1, ZBTB47, TMOD2, GLUD1, SLC4A4, SPARCL1, ZNF365, AK5, CLSTN1, SPTBN2, MINK1, AHCYL1, NDRG2, TPPP, C2orf72, TOM1L2,
NIPAL3, SYN2, GABARAPL1, IDS, DAAM2, NALCN, DGKG, LONRF2, ARNT2, ADGRF5, SMARCA2, ITPKB, KCNJ9, MAP4, ASTN1, DOCK3, PREPL, CLIP4, TRIM9, KCNQ5, ATP9A, CADM2, NR1D2, OMG, GLS,
HIVEP2, ZBTB4, KCNMA1, KIF5C, MYO5A, NCS1, TACC1, MYRIP, RAB11FIP4, SERINC1, KIF5A, IL6ST, PMP2, DKK3, PCDH1, SNPH, RAP1GAP2, REPS2, ATXN1, RASGRF1, SORT1, PRKCE, MAPK1, LDLRAD4, PTPN11,
OPCML, PTPRT, CALN1, GLUL, SECISBP2L, FRRS1L, ETNPPL, SEPTIN8, BRINP2, SV2B, ATP2A2, NDRG4, SCD5, LANCL1, CTNND2, ATP1A1, PITPNM3, RNF112, MADD, ADORA1, SCN2B, VXN, MRO, DLG2, RAPGEF4,
FBXO41, ITM2C, MEF2D, MRAS, CPLX2, SCN2A, CAMK2A, ST8SIA3, NTM, PTK2B, RAP1GAP, ARHGAP21, KBTBD11, HSPA12A, AKAP11, ATP13A4, KIF1A, ARHGEF4, NAPB, SCRN1, SLC6A17, MGLL, SLC12A5, DCTN1, PEX5L,
CNTNAP1, PRKACB, ACSL6, GABRB2, KCNH1, NRXN1, SNAP91, CALM1, BRINP1, SLC24A2, SOWAHA, GPRASP1, MAPK8IP3, LSAMP, ADD3, RGS7BP, DIRAS2, SPTB, ANKH, NCDN, ST8SIA5, SNAP25, NACC2, DLG4, PCDHGC5,
BAALC, SPOCK2, CLCN4, CTSF, KCNK1, CLU, MTSS2, TSPOAP1, INPP4A, ABR, GABRA1, TEF, SHC3, ATP2B3, GABRG2, FRMPD4, VPS13D, CBX7, ZCCHC24, FAM168A, CSRP1, ADD1, RIMS1, ALDOC, ARHGAP26,
JPH4, GRM5, ARAP2, SPOCK3, SH3GL2, OGDHL, GPM6B, B3GAT1, CNTNAP4, ARHGEF9, ATP1B2, ANK2, GPRC5B, ACTN2, SLC60A1, CHN1, RAB6A, CLIP2, SGIP1, ABLIM3, PHF24, IQSEC1, CALCOCO1, PACSIN1, CRACDL,
KNDC1, GABRA2, GATM, ARHGAP20, CLVS2, GNAO1, ARHGEF25, IPCEF1, NSF, WI2-1896O14.1, CACNA1I, PEA15, FAM131B, SYNGR1, PPP1R9B, VSNL1, AGT, ADCY1, EFR3A, PRKCB, WDFY3, ARHGEF12, JPH3, FAIM2, NEGR1,
PKP4, RHOB, RTN4, PDE2A, GPR158, EPS15, WNK1, PINK1, ATP8A1, KCNIP2, PRKCA, NPTX1, BCL2L2, NR3C1, ABHD2, IQSEC2, NDFIP1, HTR5A, SEPTIN5, NAP1L2, DYNC1LI2, MICAL2, STX1B, LRP1, KCND2

Transcription factor: ZHX3 (zinc fingers and homeoboxes 3)
